microRNA set: negative regulation of endocytosis (GO:0045806)
Species: Homo sapiens
Database: miEAA, GO Annotations indirect mature

microRNAs (120):
hsa-miR-3675-3p, hsa-miR-4667-3p, hsa-miR-4281, hsa-miR-34a-5p, hsa-miR-93-5p, hsa-miR-1470, hsa-miR-218-5p, hsa-miR-497-5p, hsa-miR-195-5p, hsa-miR-876-3p, hsa-miR-1260b, hsa-let-7b-5p, hsa-miR-580-3p, hsa-miR-6832-3p, hsa-miR-214-3p, hsa-miR-4775, hsa-miR-3926, hsa-miR-6768-3p, hsa-miR-17-5p, hsa-miR-4770, hsa-miR-6770-5p, hsa-miR-203a-3p, hsa-miR-211-5p, hsa-miR-335-3p, hsa-miR-128-3p,
hsa-miR-190a-3p, hsa-miR-106b-5p, hsa-miR-6165, hsa-miR-4673, hsa-miR-519e-5p, hsa-miR-543, hsa-miR-16-5p, hsa-miR-563, hsa-miR-1-3p, hsa-miR-124-3p, hsa-miR-362-3p, hsa-miR-4768-3p, hsa-miR-424-3p, hsa-miR-370-3p, hsa-miR-5584-5p, hsa-miR-329-3p, hsa-miR-548s, hsa-miR-4789-3p, hsa-miR-515-5p, hsa-miR-4446-5p, hsa-miR-15b-5p, hsa-miR-5088-3p, hsa-miR-3154, hsa-miR-5681a, hsa-miR-424-5p,
hsa-miR-4291, hsa-miR-660-3p, hsa-miR-335-5p, hsa-miR-3619-5p, hsa-miR-3662, hsa-miR-1260a, hsa-miR-4684-5p, hsa-miR-4287, hsa-miR-7106-3p, hsa-miR-6837-3p, hsa-miR-510-3p, hsa-miR-3925-3p, hsa-miR-133a-3p, hsa-miR-3941, hsa-miR-1252-3p, hsa-miR-539-5p, hsa-miR-1229-3p, hsa-miR-942-5p, hsa-miR-5006-3p, hsa-miR-606, hsa-miR-339-5p, hsa-miR-8485, hsa-miR-143-3p, hsa-miR-1976, hsa-miR-2113,
hsa-miR-24-3p, hsa-miR-4786-3p, hsa-miR-4722-5p, hsa-miR-6740-3p, hsa-miR-6849-3p, hsa-miR-519d-3p, hsa-miR-922, hsa-miR-20b-5p, hsa-miR-603, hsa-miR-5010-3p, hsa-miR-6134, hsa-miR-6505-5p, hsa-miR-6893-3p, hsa-miR-95-5p, hsa-miR-4755-3p, hsa-miR-4668-5p, hsa-miR-744-5p, hsa-miR-4685-3p, hsa-miR-205-3p, hsa-miR-6838-5p, hsa-miR-20a-5p, hsa-miR-6088, hsa-miR-766-3p, hsa-miR-329-5p, hsa-miR-3190-5p,
hsa-miR-642a-5p, hsa-miR-761, hsa-miR-10b-5p, hsa-miR-4290, hsa-miR-377-3p, hsa-miR-15a-5p, hsa-miR-204-5p, hsa-miR-6810-3p, hsa-miR-188-3p, hsa-miR-6734-3p, hsa-miR-4789-5p, hsa-miR-3156-3p, hsa-miR-7515, hsa-miR-5011-5p, hsa-miR-155-5p, hsa-miR-4645-5p, hsa-miR-4708-5p, hsa-miR-1303, hsa-miR-4755-5p, hsa-miR-380-5p
